# congenital diarrhea 7 with exudative enteropathy

Organism: Rattus norvegicus
Source: Alliance of Genome Resources disease annotations
Evidence codes: IEA electronic annotation

A congenital diarrhea characterized by early-onset nonbloody watery diarrhea and unresponsiveness to soy-based or elemental formulas that has material basis in homozygous or compound heterozygous mutation in the DGAT1 gene on chromosome 8q24.

Associated genes (1):
- Dgat1 (diacylglycerol O-acyltransferase 1): implicated via orthology, IEA based on DGAT1 (Hsa)

Identifier: DOID:0060778
Synonyms: congenital chronic diarrhea with exudative enteropathy; congenital chronic diarrhea with protein-losing enteropathy; congenital chronic diarrhoea with exudative enteropathy; congenital chronic diarrhoea with protein-losing enteropathy; congenital diarrhoea 7 with exudative enteropathy; DIAR7
Parent terms: is a autosomal recessive disease; is a congenital diarrhea; is a Infantile Diarrhea
